Organism: Homo sapiens
Source: Harmonizome dataset PFOCR Pathway Figure Associations 2024
Set type: pathway
Association: protein-pathway associations extracted from figures in published literature
Measurement: association by literature curation

Genes (29):
ARL6IP5, ARMC8, BCAT1, BEX1, BEX2, CCND3, CDK6, CDKN1A, CRLF3, CUL3, DBF4, DLL1, GANAB, IFIT2, PDCD4, PLAGL1, PPP2CB, RAB27A, RYR1, SERBP1, SETD7, SGK3, SKP2, SLC39A6, TFPI,
TIA1, TRIOBP, WBP4, ZNF91

Gene set: PMC2824633__F4
Cyclin D3-specific deregulated genes and their functional networks (Pathway Figure Optical Character Recognition, )
Study: PMC2824633
Link: https://pfocr.wikipathways.org/figures/PMC2824633__F4.html
